telomere formation via telomerase
Candida tropicalis MYA-3404, Gene Ontology annotations

A cellular process that results in the formation of a telomere at a non-telomeric double-stranded DNA end that involves the activity of a telomerase enzyme.

Identifier: GO:0032203
Parent terms: is a telomere assembly
Aspect: biological process
Evidence codes: IEA electronic annotation

Genes annotated directly (1):
- EST3 (telomerase subunit): acts upstream of or within, IEA
